Organism: Canis lupus familiaris
Source: Gene Ontology annotations
Aspect: cellular component
Evidence codes: IEA electronic annotation

Genes annotated directly (1):
- MPO (myeloperoxidase): part of, IEA

GO term: neutrophil extracellular trap
Extracellular microbicidal structure composed of nuclear chromatin, histones and granular antimicrobial proteins. Histones and several neutrophil granule proteins associated with the DNA framework damage entrapped microorganisms.
Identifier: GO:0140644
Parent terms: is a extracellular membraneless organelle
